juvenile open angle glaucoma
Homo sapiens, GenCC gene-disease validity submissions

Identifier: MONDO:0020367

Genes (2):
- EFEMP1 (EGF-like fibulin extracellular matrix protein 1): strong (autosomal dominant, PanelApp Australia) PMID:34923728; supportive (autosomal dominant, Orphanet) PMID:34923728
- MYOC (myocilin): supportive (autosomal dominant, Orphanet) PMID:21730848; definitive (autosomal dominant, G2P) PMID:9639450 PMID:11774072
